Relations of Homo sapiens RNPS1 in MSigDB transcription factor motif sets, through Pathway Commons

RNPS1 has its expression controlled by ATF1; CREB1; ELK1; ETV7; GABPA; GABPB1; GABPB2.